Organism: Rattus norvegicus
Source: Rat Genome Database, Mammalian Phenotype annotations

Genes whose perturbation gives this phenotype (1):
- Rab38 (RAB38, member RAS oncogene family): PMID:18983523

Phenotype: abnormal platelet dense granule number
altered number of the electron-dense bodies occurring in blood platelets that store and secrete adenosine nucleotides and serotonin
Identifier: MP:0004722
Synonyms: abnormal platelet delta granule number; abnormal platelet delta-granule number; abnormal thrombocyte dense granule number
Parent terms: is a abnormal platelet dense granule morphology
